Leucine biosynthesis
Homo sapiens, PANTHER Pathway, Enrichment Map gene sets

Identifier: P02749

Genes (2):
- BCAT2 (branched chain amino acid transaminase 2)
- BCAT1 (branched chain amino acid transaminase 1)
